Organism: Homo sapiens
Source: GTRD 20.06 (part 7 of 18)
Method: at least one ChIP-seq meta-cluster of the factor in the promoter, -1000 to +100 bp from the transcription start site

Bound genes, continued:
AC090164.3, LINC01654, LOC124905134, AC018437.2, ENSG00000225928, ZNF44, CKLF-CMTM1, VRK1, RNU6-923P, PGBD2, WDR46, AC092674.1, TOR2A, ENSG00000270402, MIR4515, EIF3D, RPS6P22, RNU6-1168P, TRBJ1-5, RHOB, CNP, ALDH3A2, C8G, ENSG00000235610, ENSG00000281655,
ENSG00000229626, ZNF624, ENSG00000187812, ENSG00000247049, LOC100128833, AL022396.1, TMEM14B-DT, ENSG00000223679, ZBTB16, ENSG00000276304, ENSG00000236474, LOC100422325, MRPS18C, ENSG00000267628, KRT17, RBM11P1, ENSG00000213549, RNU6-513P, WDR17, AC025442.1, RPL9P15, MTERF2, CARD6, ENSG00000224630, CSTF3-DT,
KRTAP19-8, RNU6-979P, CCNC, KRTAP9-10P, ZNF525, AL591742.2, MTND1P25, SPACDR, AL136368.1, RUFY4, CYP3A52P, ENSG00000255714, CDC25C, FILIP1L, ENSG00000229473, CDCA7L, ENSG00000254677, LOC101928819, AC020743.1, MIR191, ENSG00000280110, ENSG00000257635, AC027544.2, THUMPD3-AS1, AL583839.1,
ENSG00000278966, IGLV1-47, RN7SL156P, KCNIP4-IT1, RPUSD1, LINC01481, EIF3L, KDR, HIP1, H3Y1, ENSG00000250145, AC135050.3, ENSG00000213108, AL049836.2, NCOR1, AC064836.3, LEMD2, ENSG00000215284, SHC3, CHMP1A, PRPH, KDM4B, AL024497.1, ENSG00000280277, ENSG00000258948,
CLMAT3, TMEM59, TBX18-AS1, BTG4, NUP107, SYP, TSEN54, ZCCHC18, AL355297.3, GLO1, ENSG00000257070, EBF1, AC010273.3, RNA5SP244, ENSG00000254537, GTF2IP9, RSAD2, TMEM250, ENSG00000258244, LINC00867, AC245187.1, AF067845.1, PDCD6IP, LINC01446, ZIM2-AS1,
CHMP3, RNU6-681P, ST6GALNAC6, MIR4802, AP003128.1, PARVB, ENSG00000259121, SCARNA6, HMGB1P19, AC090957.1, RAB33B, RPL21P105, ZNF107, STK35, ADAM15, RNU1-5P, AP2B1P1, FAM95C, AC019193.2, HIF1AP1, RPL31P39, RNU6-340P, ENSG00000269505, OR9G3P, MRPS10P2,
AL596094.1, PDK2, AC024267.3, ENSG00000251418, AL121992.2, ENSG00000279977, DPY19L2, SNORD114-15, ENSG00000253981, BDNF, AC020891.1, MT-ND4L, ENSG00000234800, SCN11A, ELOF1, ENSG00000280494, RNU6ATAC6P, ENSG00000273084, RNU6-1170P, LYN, RNU6-818P, AC004828.1, SGMS2, RPL13AP17, DOC2A,
ENSG00000283201, PHGDH, SULT1A1, AL022323.4, NPM1P50, AC139530.3, ENSG00000255663, NGF, RTN1, NPY, ENSG00000237775, ISCA2, SH2B2, LPAR5, LOC100131041, RN7SL385P, C1orf122, ENSG00000230118, DOLK, AC124067.1, ENSG00000230980, ENSG00000249352, AC243829.1, IQCH-AS1, CDK2AP2,
LOC100420983, COLEC10, TREM1, OST4, RPS18P8, ROSSALIND, AL050402.1, SURF1, MILIP, FOXF2, OPA1-AS1, ENSG00000253552, EOLA2-DT, SOX9-AS1, AP000233.2, ENSG00000235746, AC008687.3, RUVBL1-AS1, ENSG00000253777, RNA5SP74, CHD6, HEATR9, ENSG00000236877, ENSG00000281772, LOC124900193,
AC087623.1, WNT1, SPR, ENSG00000232187, HDC, RNU6-298P, KCNG1, RPL7AP8, TRUB2, ENSG00000256077, AJ011931.1, PPP1R9B, UTF1, HOXC6, ENSG00000239210, AC093072.1, GSTO1, ENSG00000205579, AC106782.5, NPTN, ENSG00000237659, PDE3A, ENSG00000267166, AC090457.1, LOC105375976,
AC022098.4, EGLN1, ZNF708, RNU6-628P, SNORD115-25, PRSS57, ENSG00000279162, RNU6-520P, ENSG00000274006, AC073218.1, OR7E18P, AC104457.2, AC090425.3, ENSG00000231084, AL031714.1, MIR5680, ENSG00000214584, GGT6, MGAT2, LOC124909496, SPTBN2, MIR6794, TTF2, RPL19P14, SEPTIN12,
ENOSF1, ARHGEF15, NRBP2, ENSG00000214999, ENSG00000228358, IL9RP5, CCDC74B, AC007370.1, RNU6-1023P, ST6GALNAC2P1, AC090409.2, ENSG00000251304, RPL18AP4, RNA5SP222, AC011726.2, ENSG00000280318, AP005205.1, ENSG00000233377, PDZD11, AL606834.2, CALML6, PCDHGB7, ENSG00000202415, TIMM29, NID2,
AC008537.4, TFR2, MARCHF7, ENSG00000230914, RNA5SP129, ENSG00000254670, AC107909.2, VINAC1P, PDCD11, ANTKMT, AC007228.1, ENSG00000258316, BMP6, MAF, RNU4-72P, SOAT2, DHH-AS1, ENSG00000233902, PARPBP, ZNF565, ENSG00000245904, CCRL2, FSCN3, AC012055.1, AZGP1P1,
ASTE1, PRSS27, IGHD3-16, MCF2L, RN7SL397P, ENSG00000230833, SCEL-AS1, RNA5SP531, ENSG00000263870, LEKR1, KNDC1, TRPM4, LOC101928893, ENSG00000241673, LMBR1, TAS2R50, SP3, IGKV2D-40, ENSG00000279591, RNU6-320P, HEXA-AS1, ENSG00000239626, RPL7AP72, LINC02880, ANKRD13C-DT,
ENSG00000260082, CABP4, ENSG00000256167, ENSG00000255232, AC137579.1, AC105398.1, NR2C2AP, DNAJC1, LINC02721, LINC01585, RNU6-745P, SGK1, AC231533.1, RN7SL351P, CEP120, MTND3P10, EFNB1, KRI1, RPS2P17, ENSG00000234352, RPL7AP26, AC007495.1, NEFHP1, ENSG00000259160, RN7SL705P,
AL136307.1, ENSG00000183663, C8orf48, AC016737.2, RAD54L2, AC100782.1, PSKH1, AC023794.5, MIR3661, AC022509.3, TRIM28, AC126768.2, AP000432.1, KDM1B, RRP1, ENSG00000236277, MIR4633, LL22NC03-13G6.2, ENSG00000241651, TRAV9-2, MYO18B, LDAF1, ENSG00000237987, PPP2R5A, FGFBP3-AS1,
SLC49A4, AP003396.3, ZDHHC5, CEP41, AC092574.1, BCORL1, LARS1, ELOC, C19orf38, KIF4A, MIR3139, PFDN2, GTF3C2-AS2, AC015818.2, LOC105372107, PIAS1, SPATA8-AS1, ENSG00000274541, HTR7P1, NLRP4, ALOX12B, ENSG00000270269, NIBAN1, FEZF2, TKFC,
TAF15, SLC26A10P, AC097372.1, ENSG00000234663, ENSG00000276109, NUTM1, RN7SL20P, ENSG00000224467, RNU5E-3P, ENSG00000229237, RAP2C, ZSCAN1, ENSG00000236015, ENSG00000234984, CPO, ENSG00000177418, ENSG00000257364, MTERF4, ENSG00000260269, PPM1H, ICAM5, MIR3128, KIAA2013, LINC01022, TXLNA,
AGXT, ENSG00000266905, LINC00847, LOC101060035, AL512310.9, CHDH, NSG1, RPL17-C18orf32, TENM3, ENSG00000227497, AC012462.2, OR2H4P, AC004775.1, SFTA2, MSLN, UROS, ARPC3, HHATL-AS1, MFSD6L, MAN1B1, MAP3K13, RNU4-31P, PTK2, FAP, ENSG00000226652,
GS1-278J22.2, AC015563.2, AC021231.1, CCDC51, DUSP11, ENSG00000237848, PYM1, ENSG00000253712, LINGO3, ENSG00000234813, TMIGD2, MAP3K4-AS1, ANXA4, ANTXRL, ZNF154, AC005871.1, ENSG00000279365, ENSG00000214772, TRIM11, HACD2, ENSG00000254105, CTRC, ENSG00000229738, ABCB9, CEND1,
ENSG00000253340, ZDHHC4P1, AC114956.1, ENSG00000222449, POLR2DP2, ENSG00000258466, ENSG00000256379, ENSG00000234962, ENSG00000269811, RPS27AP5, ENSG00000229590, AC022113.1, PPP2R2A, LOC105370489, ENSG00000232815, ENSG00000271697, AC005154.4, ENSG00000213711, RNF214, NEU2, MIR33B, H3C1, CUTC, AC110792.3, ENSG00000255358,
TSPOAP1-AS1, PGA5, MLF2, FOCAD, TUBB4B, GALNT13, ENSG00000259315, SLC4A7, LOC100421126, TRGV9, MIR6790, ZDHHC18, KCNA5, ENSG00000280991, AC104435.2, LOC124904522, AC104458.1, JTB, FBLIM1, UNKL, BCL2L2-PABPN1, TREH, COSMOC, IL7R, AC093277.1,
E2F8, CRYGD, GPHRA, ENSG00000234871, ANAPC13, ENSG00000224585, ZNF445, PGBD1, ENSG00000241114, ENSG00000267314, AC108058.1, MAGEE1, GPBP1, DUOX2, ENSG00000224555, ACKR3, TEX35, ENSG00000251123, CDCA2, ENSG00000242094, ENSG00000258125, AHI1-DT, IGLJ7, AL356277.2, OR1E2,
RNU7-57P, IGHV3-48, UBA5, POPDC2, CD70, ENSG00000218980, JKAMPP1, IQCF1, MT-TC, RAD21-AS1, LCE2A, NRL, NOL8, ENSG00000267082, FABP5P5, DGAT2-DT, ENSG00000251539, ENSG00000272916, IFITM5, ENSG00000230882, MIR3943, CDH12, LOC100418885, AC132807.1, ENSG00000258864,
AC013468.1, FAT1, OR2T5, SDC2, RPL31P7, AC022196.1, ENSG00000248660, C2orf78, AL021707.4, RUBCNL, LOC124901051, ENSG00000248651, ENSG00000223657, C18orf15, RNA5SP245, AP002360.2, AC078960.1, ENSG00000255469, AC092958.2, AC007001.1, ENSG00000214853, DLX4, ENSG00000251079, LINC01359, DBR1,
RNU6-422P, ENSG00000276928, ENSG00000264345, NIPAL2, TAGAP, LOC105370109, STAG2, TRAV1-1, CLEC4D, DNAJC3, RP9P, CCNYL7, TRDD1, ENSG00000276386, ENSG00000260093, CNTNAP3C, ENSG00000216775, ENSG00000240265, ENSG00000103832, LOC101927089, ZFAND2A-DT, ENSG00000262408, SALL4, PPIAP20, FGF18,
ENSG00000224604, AZGP1P2, OR10AD1, HIST1H3B, ODAPH, DNAH7, LUARIS, SLC35F4, HDAC6, ENSG00000279909, AC004543.1, DHRS4, PGLYRP4, GP9, ENSG00000229546, ENSG00000229294, REXO5, ENSG00000261970, ZNF467, GABRB2, TNFRSF10A-DT, PICART1, RN7SL167P, EOGT, PMS2P3,
BCLAF3, ENSG00000259943, ATXN1, AC007527.2, C11orf52, TARS1, FAT3, ENSG00000235282, AC100863.1, COG6, LOC124900502, RNU6-1145P, ENSG00000234894, ENSG00000255299, PSMB8, LINC02642, JMJD7, RFC1, FOXS1, CU104787.1, SLBP, AC009229.3, LRRC49, ENSG00000255313, PTRH2,
AC130456.1, ABCC5, RNU4ATAC2P, ENSG00000251822, ADGRG5, ENSG00000224806, ENSG00000254151, SLC4A11, RNA5SP419, AP003071.3, ENSG00000218418, RNU6-696P, ENSG00000244076, ACTR1A, ENSG00000280450, RNU7-200P, RABGGTA, RN7SL236P, AC084824.4, SASH3, AL138955.1, TLNRD1, COMT, ENSG00000279031, UBTFL7,
AL359764.1, ALDH6A1, ENSG00000258179, FBXO45, AC009119.2, CIAO2A, LOC124900498, CEACAMP10, NFKBIE, GAS1RR, ENSG00000272384, C1QL3, ENSG00000258774, TUFM, TBC1D3P6, RLN2, STK16, ENSG00000218676, NEUID, H2AC21, RN7SKP147, LINC00528, TLK2P2, METTL5P1, EEF1DP4,
AC100791.2, DMP1-AS1, MIR409, ENSG00000225746, HAUS2, GALNT18, KRT86, ARHGEF39, LOC729141, CHEK2, OR52E1, OR4M1, MIR486-1, LOC112268198, MIR6782, CAPN12, RNU6-643P, KHDC1, ZFAT-AS1, ENSG00000224856, MIR5692C1, IP6K1, ENSG00000263154, RPL27AP7, ENSG00000260443,
ENSG00000232228, SOX17, FCAMR, ANKMY2, GIMAP1, LOC105372430, KRTAP21-2, SPATA3, OR10AF1P, FGF12-AS2, ENSG00000198788, NIBAN3, TFDP1, RBPMS2, ENSG00000226641, ENSG00000262561, RASGRF1, ENSG00000259405, AF131215.7, MTAP, ENSG00000264404, AL109807.1, RNA5SP258, RPL21P62, HMBOX1,
AMD1, FBXO33, LOC101927018, DNAJB6P4, RNU6-857P, MIR3180-4, FDX1, WWOX, ENSG00000237888, ENSG00000237027, PRKG2, NDUFA11, TNN, ZNF23, BX005019.1, CHTOP, ITGB7, SSTR3, AC093010.2, ENSG00000224680, LMCD1, AL356966.1, RIIAD1, RPL36P12, ENSG00000242111,
TWF1, NME2P2, ENSG00000224219, BYSL, ENSG00000243498, ENSG00000179362, RPS15AP1, ENSG00000283620, RNA5SP218, THSD4, FAS, KICS2, ZNF827, ENSG00000234832, PRKAA1, KIF5A, CDCA4, KRT26, FAM89B, ENSG00000226972, LINC00839, ENSG00000279827, S100A13, AC022144.1, MORN2,
LINC01664, RN7SL89P, CCAR2, PHEX, LINC02524, SNURF, SYCP2, CIRSR, AL590133.1, SENP3, LINC01913, GYG1, PDE4C, ACSM5, ENSG00000258402, RINT1, ZNF385D, ENSG00000235351, LINC00351, ENSG00000251357, BTG3P1, AC111194.1, MIR4253, RPL21P129, TPPP3,
FRK, AC008991.1, SCAF8, ENSG00000257941, BUD13, ENSG00000255293, KRT18P21, EEF1A1P47, AC015912.3, PIH1D1, SLC22A11, PITX3, MIR6719, LINC02017, SPRING1, CSF2RA, FLRT2, DPYSL4, SNORA53, KHDRBS2-OT1, PHLDA1, AACSP1, AC006146.1, AC244453.1, RN7SKP51,
ENSG00000233381, AL355994.3, FMOD, ZNF416, LINC00554, ENSG00000151067, ENSG00000204787, ENSG00000238221, C3orf49, ZNF572, ZNF202, ANKRD63, IFNAR2, ENSG00000258773, RPS10P5, CLVS1, MYSM1, AC106028.2, ENSG00000225726, CD302, METTL27, AC010531.3, SNHG16, AL136980.1, ENSG00000253720,
AC092611.3, DSG2, DIP2C-AS1, WTAP, MROH1, ENSG00000265863, ENSG00000274055, AC009948.3, RNU4-9P, DOCK4-AS1, FAM167A-AS1, CAV2-DT, SPATA45, LOC100418959, RNU2-34P, SERTM1, NMNAT1, MDGA2, RPP21, RN7SL304P, RIF1, NAA10, CHAC2, ZNF629, ENSG00000275234,
FGF8, SND1, WAPL, ZBTB6, RNU6-37P, RALGAPA2, CYP1B1, OXTR, LZTFL1, SIRT7, RNU6-10P, AC134043.2, GSN-AS1, GRIN2A, CYP51A1, RNU4-59P, AL137804.1, MIR6089, AC015522.1, ENSG00000243507, KPTN, ENSG00000254233, SULT1A2, ABHD18, CRNKL1,
TCF12, PRR29, TENT5B, DGKZ, L29074.1, ABHD8, KRT12, MIR1279, ENSG00000277099, MED28P5, C2orf48, ASH1L, THYN1, FLNC-AS1, RNU6ATAC14P, ENSG00000227971, CTAGE16P, ABLIM2, ENSG00000224040, SEMA4B, RN7SKP260, TRAV31, ENSG00000255885, ENSG00000259157, METTL14,
DBNL, EVI5L, AC090952.2, ENSG00000188086, FXYD7, KCMF1, ZDHHC21, ENSG00000265179, MIR892C, MKRN3, DGLUCY, RLIG1P1, ENSG00000233854, ENSG00000260239, HERPUD2-AS1, ENSG00000274627, ENSG00000226664, MIR181A2HG, RPS3AP32, LRRC57, OR6J1, ENSG00000233211, HYI-AS1, USP34, MIR151A,
LOC100419977, UHRF2, ELP2, ENSG00000255104, MIR1-1HG, WNT9B, ENSG00000275689, GMNC, TTC36, SAMSN1, KIAA0753, LINC00278, RPL15, SRRM5, ENSG00000233974, MIR6757, ENSG00000267583, CRH, ENSG00000218890, SNORD13, ENSG00000232273, LOC105371887, SNTB2, AL928921.1, PRR19,
OR4N2, TOMM7, AC044784.1, TRAJ56, LOC124900367, MTND4LP22, ENSG00000234716, AC100871.2, PNPT1, MKRN2, KATNAL1, ENSG00000276015, GRAP2, TOR4A, YRDC, IGLV7-46, SLC31A1, PARK7P1, TIE1, PRKY, CCR2, JCHAIN, ENSG00000279539, LOC105378798, ARL6IP5,
GYG2, RNU6-315P, ENSG00000231123, AC015813.1, SNORD114-28, MIR654, CDKN2C, RTF1, NYAP2, SNED1, SBSPON, CFLAR-AS1, RPL26P4, ENSG00000250869, QNG1, ENSG00000226755, ENSG00000250961, HLA-DMB, TRIM24, ALPK2, ENSG00000227180, CHST3, TMEM92-AS1, RAD54L, ENSG00000250061,
SNORD114-21, PRPF40B, ENSG00000219619, CCR1, ENSG00000234872, CRY1, AL034546.1, IFRD1, SRCAP, AP3D1, NDEL1, TRAK1, SECTM1, KCNK4, FEM1B, C9orf85, TMTC1, GRASLND, ROCK1, LINC02850, RNASEH1-DT, SF3A1, FIMP1, MICOS10, SP1,
OR1B1, KRT8P25, AC233702.9, ZNF555, BPIFB3, NDE1, DUOXA2, ENSG00000224060, LOC105375168, RN7SL258P, RNA5SP434, MAPK1, TTLL5, H3P29, PRKD1, SLC26A5, ENSG00000213569, LOC124900349, ENSG00000122043, ENSG00000264589, RN7SL799P, UTP6, RAD52, ENSG00000229511, AC126323.3,
PGK1, SPATA22, ENSG00000214354, ZC3H11D, ELOVL5, MAGI2, ENSG00000230119, C11orf21, LOC124900381, MIR1283-1, AC011773.1, ENSG00000239569, GABRQ, LINC03009, TRAF7, ENSG00000249960, ENSG00000265614, MIR421, LENG8-AS1, ENSG00000251450, MIR4695, ENSG00000257228, DAPK3, AC007652.1, SYP-AS1,
PORCN-DT, ENSG00000275312, CSNK1G2-AS1, MIR6738, CCDC174, DOP1A, ENSG00000249679, LGALS9, ENSG00000254067, ANO10, SHISAL1, PTGER4, SLC7A6, AC011450.1, RNU1-2, GCNT1, SLC25A10, ENSG00000269646, FLG-AS1, H2BC7, MYO10, ZDHHC1, ARRDC1-AS1, AL138749.1, GCAT,
ACACB, POMT1, SLC23A3, AC015712.7, SFRP2, ENSG00000262898, ENSG00000229749, MARCHF2, NHLH2, RPS6KA6, TIMP1, EPB41L4B, RNY3P14, NFKBIB, ENSG00000188707, AL358613.2, ENSG00000186940, EXOSC9, ENSG00000248347, MIR7974, ENPP7, RNU6-1008P, ENSG00000254376, AC106858.1, OPA1,
ENSG00000230661, COL26A1, ENSG00000227468, GLIS3, TMEM126A, ENSG00000279650, AC007491.1, ENSG00000251099, MTOR-AS1, ENSG00000250339, ATXN7L2, AL590705.1, GTF2A2, SMARCE1P2, RN7SKP171, ENSG00000232505, SRGAP3-AS4, RPL19P3, CDADC1, OR52T1P, ENSG00000270177, ENSG00000260413, ENSG00000276556, TOB2, AP000477.2,
RWDD2B, NXPH2, NCCRP1, RN7SKP210, ENSG00000253390, NALF2, ENSG00000258128, AC019349.1, RNU6-953P, PPARA, PTGIR, EIF3EP4, MIR1294, DUTP7, AC092675.2, AC113391.1, PARN, AC007923.4, ADAMTS6, AC010967.2, CCDC69, CHCHD10, SCAANT1, TBC1D17, TRIR,
RPL11, AEBP1, SERPINB1, AC092111.1, ENSG00000277981, RNA5SP46, MIR548AX, ENSG00000278999, NEUROG1, RNU6-1150P, LNX1-AS2, OAS1, ENSG00000234895, ENSG00000280062, ADCY1, AC015726.2, LINC00473, LOC100422549, MIR99AHG, AC022858.1, ENSG00000224054, FDPSP1, TBCA, BCRP4, ENSG00000260837,
PCDHB17P, BSPRY, AC123595.2, RFX7, TAF9BP2, ENSG00000283310, MTND1P11, RD3, F2, LOC100421751, AOC2, ENSG00000227834, IQGAP2, EPCAM, AL136987.1, NHLRC1, ENSG00000233292, KIT, CCNJL, AC116351.2, AC021491.3, LINC01484, ENSG00000218537, AC106706.1, LOC124901525,
SNORA55, NRN1, CNIH1, SPCS1, RSPO2, ENSG00000242850, MIR4265, GAK, AL078604.2, ENSG00000275468, ENSG00000270321, IFIH1, ENSG00000229399, LOC124900472, MIR4458HG, UNC13B, NUF2, OR4K3, TRAPPC6A, ENSG00000253695, AC023908.1, MSL1, MRPL51, DOCK11, RBBP8NL,
CPVL, PTPRD-AS1, ENSG00000280201, WIF1, HUWE1, P2RY14, LINC01363, GNAL, MMP8, PARL, HECW2-AS1, ENSG00000278621, EDEM3, EIF5, ETDC, FTSJ1, HYAL1, AL161757.3, KRTAP10-3, LOC124900219, ENSG00000255085, ENSG00000234268, MAT2A, ABTB2, ENSG00000226900,
CDC42EP2, ENSG00000254309, NR1H4, SUZ12, ZNF493, ENSG00000277013, AC108156.1, AC097491.1, HSPA8P6, LHFPL3-AS1, SCFD1, CNTROB, LINC02025, AC127522.1, ID3, HSD17B14, LINC01448, LINC00302, ENSG00000260812, ENSG00000228014, RN7SKP134, NAA40, NRXN2, ENSG00000257668, RNU6-1147P,
BPI, ENSG00000225046, ENSG00000255439, ENSG00000188828, ENSG00000213386, ENSG00000231744, ARHGEF18, ENSG00000267581, MIR4717, TBX22, DCAKD, ENSG00000227486, RNA5SP51, USE1, CSNK1G3, ADCYAP1, RUFY1, MIR3974, TIMM17B, ENSG00000228318, BCL2L15, ALDH2, LINC02790, AC103952.1, ENSG00000250409,
RHEX, NR1H2, AP002768.1, ENSG00000226499, AC106892.1, MUL1, AC009522.1, ENSG00000250508, LINC01791, AC011484.1, ENSG00000251196, ARPC4-TTLL3, ENSG00000280390, ZNF281, ENSG00000279126, AC005498.1, PDE3B, TET3, HACL2, RPL23AP77, ENSG00000250517, ENSG00000274212, SEC11C, RPL6P24, ALKBH3,
LINC02105, ENSG00000105793, GOLGA5, VIPAS39, ADAMTS20, TRIM63, AC016526.4, LOC100130620, DPAGT1, ZNF195, HIP1R, RAB18, H3P7, RNA5SP85, TRAPPC9, SLC33A2, HGFAC, PIR, SUPT16HP1, SLC47A1P1, PRDM10, CNGA1, LOC100128993, UBE2Q2, AC090617.3,
AC108025.1, ZNF586, NKX2-2, ROBO2P1, SMIM24, LINC00283, HTRA1, ENSG00000226230, ARL6IP1, ENSG00000248778, RNU6-1330P, RNVU1-7, AC139100.2, ENPP2, LY6G5C, LOC105370802, NFYA, AL451137.2, TBC1D24, ALDH1L1-AS2, CDRT8, ASTL, AC008667.3, SNCAIP-AS2, AC068790.7,
AL592466.1, AC098850.2, ENSG00000223791, ZNF841, DNAJC25-GNG10, RPL31P14, AL022341.2, CCNF, DPRXP3, AKT3-IT1, LOC105369995, CCL20, TLX1NB, AC107294.1, ENSG00000231534, WTIP, MT1JP, CEP162, ENSG00000225673, HOXB6, ENSG00000279392, ENSG00000282960, ENSG00000223896, SNORD18C, AC010271.2,
LRATD2, LOC101929104, MIR1261, AP006333.2, ENSG00000255347, ENSG00000225170, EFCAB6-DT, SOX1, RNU6-592P, MOB3C, APBA3, LINC03210, PPARG, BEX2, DYNC1LI2-DT, ENSG00000259581, NXPE1, DYNC1H1, EPAS1, RNA5SP177, LIMS1-AS1, AC009088.3, ENSG00000272146, LOC107985380, AL358393.1,
ENSG00000254730, MIR885, ENSG00000262384, LOC101929577, HTR1F, RPL35AP3, HOXA4, CARD16, ENSG00000176857, TRAF1, CYP2C19, RPS12P18, SNORA40B, ENSG00000250922, ENSG00000233990, ENSG00000270570, AL589923.1, SOX2, FGA, ENSG00000128692, ENSG00000254893, AGAP2-AS1, MIR6765, MIR573, B3GAT2,
AC061961.1, AC129807.1, AP000873.4, SAP25, SBK1, DIDO1, ENSG00000219302, C4orf33, RN7SL587P, AL445647.1, ZNF558, ENSG00000279884, DRC9, HP, ENSG00000249901, MED15P6, TLCD3A, KLHL6-AS1, SNORD8, AC011396.1, CTU2, CCDC28A-AS1, LOC105370670, LINC00943, CLEC5A,
RPS26P30, SLC9A4, GP6, SMC1B, TERF1, POLR2D, PIP4P2, ENSG00000270372, AC093281.1, MELTF, AC245100.1, ACOD1, PPP5C, SLC7A6OS, ENSG00000257114, SATB2-AS1, IFT57, ARMC7, LOC101928622, ABRA, ENSG00000272911, AP002360.3, TRIM31, RNU6-821P, RNU4-73P,
HIF1AN, SNORD66, ENSG00000271269, KRT18P48, KRT7, TMBIM6, F8, ENSG00000271457, CKLF, FLYWCH1P1, LINC03100, ENSG00000259709, LOC101060119, LMNB1-DT, AL008638.1, AC025437.3, ENSG00000258934, AC103563.2, ZNF736, Z93403.1, RPL24P8, FOLR1-AS1, OR56B2, COMMD5, ENSG00000260776,
MIR335, EXOC5P1, DYNC2I2, BAIAP2-DT, VPS52, PTH, LOC100288853, ENSG00000267532, SRGAP2B, AL121928.1, CDKL5, IFT56, SPATA33, PCOLCE, SAR1A, ENSG00000220848, ENSG00000270084, AC005082.1, ENSG00000205056, ENSG00000237174, ENSG00000250277, AL139124.1, AC068254.1, RRP1B, ALPK2-AS1,
PANX2, IRF2BPL, ENSG00000232894, PCDHGA2, ENSG00000280139, LINC01010, MTCO1P49, AL451007.2, ROBO1, GRK3, STC2, LIPA, SLC18A1, IER5L, ENSG00000260572, TLN1, TRBJ2-5, TATDN1, LYSMD4, ENSG00000230946, ENSG00000242147, ENSG00000224167, TANC1, ENSG00000261759, MRGPRX2,
PTOV1-AS1, GSE1, CCDC191, INTS2, ZIC2, ENSG00000148362, RNU5A-5P, MIR210, EXOC3L1, UBQLN4, LINC01852, RPL21P65, EPS8, PDSS2, LINC00396, LIMD1, ZBTB42, RN7SKP61, AC104777.1, ENSG00000259275, ENSG00000278866, TGFB1, NIN, ENSG00000281311, RBM33,
LINC02293, ENSG00000267228, HSPA13, PI4K2A, MIR4678, ENSG00000268364, ENSG00000234509, LINC01694, ENSG00000224238, AC117569.1, Z92544.2, PSG5, PSMD7, LINC00410, LBHD1, MIR30B, HK2, MIR378B, ENSG00000272888, AL589745.2, AP001453.1, IFT20, DNM2, ENSG00000228426, ENSG00000260602,
C1orf162, AL161640.1, CTSLP6, RPL5P12, AC003043.1, TLE5, AC010857.1, AC011479.2, B3GALT5, PAFAH1B2P2, ZNF729, SENP6, RNU6-362P, ENSG00000226557, FGF14, ENSG00000262099, TASP1, RPL18AP12, CYB5R4, LOC101929494, DIP2B, AL139246.1, RNU6-313P, LINC00690, PISRT1,
ENSG00000230788, PACS1, CTDP1, AL138831.2, DACT1, MT-TA, ENSG00000279772, MIR8070, PSMA3, HPSE2, ENSG00000226239, TRAJ31, NBPF1, TULP3, ENSG00000237279, RN7SL668P, CDH11, ATP2B2-IT1, TRMU, FOXD2-AS1, AC093074.1, KATNAL2, DGUOK, SPACA3, AC016866.2,
IMPDH1, AL163953.1, CDCP2, ENSG00000223669, MIR4531, KPNA1, ZNF577, F11, AC138466.1, IRF7, SNORA46, ENSG00000228657, ENSG00000279544, CKAP5, MRGPRX7P, NSDHL, ERP44, VSIG1, RNU6-711P, AL049833.1, LOC105374796, RAB6A, AL390254.1, HIKESHIP3, FENDRR,
PRMT5, LINC01447, NENFP3, RSF1, CDIN1, PPA1, ENSG00000273654, AL158832.1, WDR90, ENSG00000228089, ENSG00000256361, ENSG00000267624, SNHG28, ENSG00000197991, LOC124904434, SOD2, DEFB130D, NAA15, RN7SKP241, OR6P1, ENSG00000270807, ENSG00000278989, AP001599.1, MIR634, NDFIP2-AS1,
ENSG00000247872, AC104695.4, ENSG00000274420, ATP2C2, ENSG00000277782, MIR1206, LINC02250, AC073842.1, RNU6-484P, ENSG00000274878, LOC124907748, RUSF1-DT, CENPPP1, ENSG00000252438, ENSG00000229900, OR7E163P, ENSG00000277867, ENSG00000233225, SFTPA2, EPCIP, LINC02826, ENSG00000267592, CCL21, AL049870.3, DDX19A-DT,
CTNNBIP1, ARPP21-AS1, ZNF668, AC022784.2, ENSG00000227513, ENSG00000218748, KCNE2, IRS4, LOC101929308, ENSG00000242992, CYP7A1, CFAP418-AS1, NEUROD1, ENSG00000253929, CEP164, ENSG00000250106, ENSG00000248591, BRI3BP, KRT8P7, GOLGA7B, TRGV5P, PSTPIP2, AL049569.1, ENSG00000236939, MARCHF11,
ENSG00000278256, PHYHD1, PDHA1P1, NEDD8, ENSG00000267472, CUL7, TCEANC2, TRIM13, ZNF582-DT, CCL4, ASB6, G6PC2, ENSG00000226435, AC091152.2, OSBPL6, ENSG00000259957, SLC25A35, AP001412.1, AC004471.1, ZNF527, LINC02843, MIR615, SLC6A12, AC103702.1, ENSG00000213489,
RN7SL40P, ENSG00000263829, GAPDHP56, FAM222B, AL359091.5, AC004253.2, ENSG00000173810, AP001922.3, TADA2B, RNU6-517P, DTNB, FAM171A1, RN7SL11P, WNT10A, MIR942, AC012574.1, ARRDC2, ENSG00000249368, CD53, NTRK3, AP000487.2, IQCJ, VSTM5, RPSAP48, ENSG00000273142,
ENSG00000277690, LINC01648, ABTB3, ENSG00000239926, CHURC1, KPNA2, CDIP1, POLR2LP1, AL589642.1, MEGF8, AC090791.1, SOCS3-DT, FANCE, ENSG00000278822, ELMO1, CD44, AC005753.1, DUSP6, GUCA1A, AC006450.2, LOC124905173, CCDC188, ENSG00000223393, SH3RF2, AC130324.3,
CCDC192, ADHFE1, ENSG00000237609, ENSG00000215210, ENSG00000223473, RNU6-1161P, RN7SL789P, RNU6-832P, UBE2J2, B3GNT3, AJ009632.2, ATAD1, AL442125.2, BCL9L, BCO1, PDE11A-AS1, RPL7AP74, S1PR2, ENSG00000278482, ENSG00000233797, AC108752.1, ENSG00000280288, TMEM237, ENSG00000242387, ENSG00000257296,
RNU6-1333P, AL353743.2, EFCAB11, FAM138E, ENSG00000280388, LMOD3, LSS, WDR93, MPP2, FGF5, ENSG00000259496, ENSG00000242255, UNC45B, AC004882.2, MIR3591, LINC02661, CHST2, ENSG00000231240, ETHE1, SCARNA18, PHIP, PARD6G-AS1, ZNF653, GJA1, CXCL17,
ENSG00000275414, POLE2, ENSG00000230289, RNU6-103P, ENSG00000179420, SNORD114-18, MNAT1, RBM47, ENSG00000223396, RPL32P20, PICSAR, MIR199B, FTO, ENSG00000255200, FLI1, ZNF274, ENSG00000273255, ENSG00000237746, ACSL5, LINC01260, ENSG00000254483, PATL1-DT, MIR4427, LOC124903590, IGLV1-44,
KMO, ENSG00000261227, ENSG00000260404, FAF2P1, TMEM45A, ENSG00000228952, AL031281.2, SLC26A8, ENSG00000283563, ENSG00000236710, RNU6-1, ENSG00000267315, SUGT1P2, LINC01299, AP001469.3, CYLC2, ENSG00000260526, ENSG00000279099, BRCA2, ENSG00000277878, LOC100422493, UBE2S, AMOTL1, SLC7A9, RNU1-108P,
MON2-AS1, SUSD2, GADD45A, SVEP1, SSH3, ENSG00000248999, ZNF266, SPPL2A, MSGN1, HNRNPUL2-BSCL2, SNX9, ABCA9-AS1, ENSG00000254496, RN7SL608P, ENSG00000270324, AL592494.2, RNU6-291P, FIGN, AL035252.3, HPRT1, ABR, ENSG00000257657, GNAO1, HNRNPKP1, AP000763.4,
C15orf61, ASNSP3, RPS27P30, RNU7-26P, RNU6-700P, RBP1, AL713965.1, OR9Q2, ENSG00000226644, ENSG00000266120, KCNAB2, PAFAH1B2, BTN2A1, SF3A2, MMAB, RN7SL372P, DLGAP4, SSR1, ENSG00000273541, LOC105374088, LOC101059974, HCAR1, ENSG00000223460, AL731533.1, TRBV12-2,
RPS15AP31, POPDC3, C19orf73, CLEC12A, LENEP, PPP2R1B, PINK1-AS, RNU6-884P, LINC01411, RPL30P5, MARK2P7, PPP1R3F, ENSG00000235303, ENSG00000224713, ENSG00000248577, NMRAL2P, SRP14-DT, COX8A, LINC01716, AC090510.3, AL035701.1, AC010185.1, AC011591.1, RPL6P30, ENSG00000218313,
LOC100421158, OR5H3P, ERICH6, LOC100419356, WRAP73, PTPRQ, ENSG00000277705, LINC01431, NSMAF, MIR548H2, LRRC3B, ENSG00000233720, TRIM25, ENSG00000248286, MIR4719, RNU5F-8P, OSBPL10-AS1, ENSG00000229357, AC017116.1, ORAI3, SERPINE3, FRMPD4, LECT2, RPL31P20, ENSG00000259370,
MIR1245B, TRAJ46, ENSG00000251670, RPS13, ENSG00000213946, AC006116.9, AC108067.1, CHRNB3, RNU6-173P, LOC105372703, AL034548.1, GPR62, TBX4, RPL19P5, MIR613, MRPL52, ENSG00000232525, TAC4, LOC124900202, LOC284788, AC128709.3, AC007655.1, ENSG00000242162, ENSG00000278860, ENSG00000237251,
LINC01890, KDM5D, RPL3P9, MIR3158-2, ENSG00000236164, ENSG00000227254, ALMS1P1, AC000372.1, ENSG00000270929, TMEM167B-DT, ICAM4-AS1, MRPL49, CHI3L1, IRF1, LOC100533997, SERBP1, BMS1P10, ENSG00000236442, ENSG00000266988, PDE1C, LINC01602, FDX2, TFAP2B, OR9G4, RPL15P17,
CAMK2B, CMC2, RN7SKP89, MIR6088, MAP4K1-AS1, ENSG00000257345, IGHV3-30-2, AC100844.1, ENSG00000264564, CSRP2, TREML2, AC008897.3, SDK1, MIR6811, C3orf70, OVCA2, MAPRE3, RPLP0P3, AP001266.1, KLHL24, ENSG00000227702, ZNF311, SCP2D1, CST6, HSPA12B,
PIK3AP1, QRSL1, NHSL3, ENSG00000223475, RRP7A, PRKAA2, ENSG00000272663, ENSG00000257875, KIR3DX1, HERC2, ENSG00000254332, ENSG00000278998, RPL7AP17, ENSG00000283196, LINC01569, CCDC12, GK, ENSG00000215483, TMEM138, FBXO48, FABP12, BX255925.1, MIR5011, ENSG00000246889, DPF2,
SEC24B-AS1, DSP-AS1, AP001107.6, PHF19, RAB35, OR2G1P, MAP3K15, C1GALT1C1L, ENSG00000258469, ENSG00000262488, COL21A1, FARS2, AC060809.1, RNU6-930P, GRPEL1, AC018552.2, C19orf33, AC009061.1, AC011815.2, ENSG00000279439, S100PBP, ENSG00000238220, EPX, OR4C49P, MIR6763,
MTCO1P12, CLYBL-AS2, HLA-J, SNORD28, AL731566.3, AC092574.2, OTOL1, QPCT, MIEN1, RNU4-12P, VN2R10P, CFAP20, ENSG00000232947, AC005703.4, AL160411.1, AL358215.1, AC096920.1, UMODL1, LINC01703, CHMP7, LINC02517, AC127537.1, POLRMTP1, KBTBD6-DT, HMGN1P31,
AC068985.1, ENSG00000238141, TLK1, HYLS1, SYT11, ENSG00000274740, GPRC5A, MIR4297, BACH2, RBFOX1, RPL27P3, ENSG00000260345, COX7A2, ENSG00000249257, ENSG00000227270, TESK1, ENSG00000242136, AC010163.2, AL355300.1, SNORD114-24, OR2T33, ELOVL7, AC092757.3, ENSG00000237961, ZC3H18,
PAK1IP1, ENSG00000230860, STC1, CKMT2, ZNF300P1, AC089999.2, GALNT17, AC107892.1, ENSG00000226028, AC007546.1, PRPF38B, AL109945.1, TRIT1, SHOC2, ENSG00000236666, LOC102723896, AC243967.3, AL583722.2, USP8, FAM124B, ENSG00000245330, DDX50, LINC02643, ENSG00000213232, CXXC5,
ENSG00000241535, DTHD1, MNMIP1, SALRNA2, PROSER2, ENSG00000271040, ENSG00000214265, PTPRN, ENSG00000226744, RPE, DRC12, EFCAB14-AS1, CNOT9, RCCD1, GBA1LP, ENSG00000231304, SNORD101, KIRREL3-AS3, TRMT44, AC011510.1, AC010139.1, KAT14, RPL7AP29, LOC124905267, AP003119.3,
ENSG00000255864, CYP46A1, OR8H1, ENSG00000235438, TRAV34, MIR374A, PPM1G, AL008635.1, SYTL3, LOC100419960, IGHV3-41, ADTRP, CLN8-AS1, MRPL47, TEX55, MTCO3P30, SPATA19, CASTOR3P, UBR5, ENSG00000250346, RNA5SP122, GCN1, LOC105374655, CIMIP2C, ENSG00000270915

Factor: AR (androgen receptor)
